Norovirus Hu/GII.2/HS255/2011/USA protein p48 (gene: POL)
Homo sapiens, Enrichr library Virus-Host PPI P-HIPSTer 2020

Set type: human proteins that interact, or are predicted to interact, with a virus or viral protein
Resource: http://phipster.org/

Genes (41):
FN1, HSPA5, PDE4D, ARHGEF4, SUMO2, TUBB, STAT3, RAPH1, STAT1, DAAM1, HSPA8, VCAM1, LILRB1, SRPK2, BRCA1, ELAVL1, VARS1, RBM15, BAG3, WASF1, APP, DOT1L, MEX3C, FASLG, ARHGEF11,
ENAH, PFAS, FMNL1, SRC, DIAPH1, EVL, GRB2, CD8A, EZR, FBXO11, YLPM1, NPM1, SQSTM1, TRIM28, ATM, MSN
